# White-Sutton syndrome

Organism: Rattus norvegicus
Source: Rat Genome Database disease ontology annotations
Evidence codes: ISO sequence orthology

An autosomal dominant intellectual developmental disorder that has material basis in an autosomal dominant mutation of the POGZ gene on chromosome 1q21.3.

Genes annotated directly (3):
- Pogz (pogo transposable element derived with ZNF domain): ISO from OMIM; ISO from ClinVar PMID:24463507
- Gli2 (GLI family zinc finger 2): ISO from ClinVar PMID:25741868
- Gli3 (GLI family zinc finger 3): ISO from ClinVar PMID:25741868

Identifier: DOID:0070067
Synonyms: autosomal dominant mental retardation 37; intellectual disability-microcephaly-strabismus-behavioral abnormalities syndrome; MRD37; POGZ-RELATED CONDITION; POGZ-related disorders; WHSUS
Parent terms: is a autosomal dominant intellectual developmental disorder; is a syndrome; is a Craniofacial Abnormalities
